Organism: Homo sapiens
Source: Harmonizome dataset GeneSigDB Published Gene Signatures
Set type: PubMedID
Association: gene-PubMedID associations by PubMedID of publication reporting gene signature
Measurement: association by data aggregation

Genes (78):
- CACNG6 (calcium voltage-gated channel auxiliary subunit gamma 6)
- FGFR1OP2 (FGFR1 oncogene partner 2)
- MICOS10 (mitochondrial contact site and cristae organizing system subunit 10)
- SPATA18 (spermatogenesis associated 18)
- LRRC17 (leucine rich repeat containing 17)
- NANOS1 (nanos C2HC-type zinc finger 1)
- GCM1 (GCM transcription factor 1)
- SELENON (selenoprotein N)
- OR51B5 (olfactory receptor family 51 subfamily B member 5)
- OR10A3 (olfactory receptor family 10 subfamily A member 3)
- MXD1 (MAX dimerization protein 1)
- BAX (BCL2 associated X, apoptosis regulator)
- CPE (carboxypeptidase E)
- ATP5F1D (ATP synthase F1 subunit delta)
- BRSK1 (BR serine/threonine kinase 1)
- TRO (trophinin)
- FEZ1 (fasciculation and elongation protein zeta 1)
- DDB2 (damage specific DNA binding protein 2)
- AIPL1 (AIP like 1 HSP90 co-chaperone)
- CNTFR (ciliary neurotrophic factor receptor)
- ZNF521 (zinc finger protein 521)
- LRSAM1 (leucine rich repeat and sterile alpha motif containing 1)
- OR4C15 (olfactory receptor family 4 subfamily C member 15)
- ACSM1 (acyl-CoA synthetase medium chain family member 1)
- AAK1 (AP2 associated kinase 1)
- PRELP (proline and arginine rich end leucine rich repeat protein)
- KPLCE (KPRP N-terminal and LCE C-terminal like protein)
- C1orf198 (chromosome 1 open reading frame 198)
- TRPV4 (transient receptor potential cation channel subfamily V member 4)
- MUTYH (mutY DNA glycosylase)
- PLPP3 (phospholipid phosphatase 3)
- ODF4 (outer dense fiber of sperm tails 4)
- FKBP7 (FKBP prolyl isomerase 7)
- KDELR2 (KDEL endoplasmic reticulum protein retention receptor 2)
- PTCH2 (patched 2)
- TUBB4A (tubulin beta 4A class IVa)
- JAK2 (Janus kinase 2)
- CES2 (carboxylesterase 2)
- KYNU (kynureninase)
- PPCDC (phosphopantothenoylcysteine decarboxylase)
- OSGEPL1 (O-sialoglycoprotein endopeptidase like 1)
- KLHL7 (kelch like family member 7)
- ITGB7 (integrin subunit beta 7)
- CACNA1B (calcium voltage-gated channel subunit alpha1 B)
- RIT1 (Ras like without CAAX 1)
- SCO2 (synthesis of cytochrome C oxidase 2)
- OR51I1 (olfactory receptor family 51 subfamily I member 1)
- SIGLEC8 (sialic acid binding Ig like lectin 8)
- SPATA13 (spermatogenesis associated 13)
- DRC7 (dynein regulatory complex subunit 7)
- OR6F1 (olfactory receptor family 6 subfamily F member 1)
- HIPK1 (homeodomain interacting protein kinase 1)
- CDH19 (cadherin 19)
- SMPD2 (sphingomyelin phosphodiesterase 2)
- MFAP2 (microfibril associated protein 2)
- WNT16 (Wnt family member 16)
- ZNF12 (zinc finger protein 12)
- WDR7 (WD repeat domain 7)
- CRYBB1 (crystallin beta B1)
- NCR2 (natural cytotoxicity triggering receptor 2)
- OSM (oncostatin M)
- CDYL2 (chromodomain Y like 2)
- KRT10 (keratin 10)
- C1QTNF3 (C1q and TNF related 3)
- PTPRN2 (protein tyrosine phosphatase receptor type N2)
- CCL28 (C-C motif chemokine ligand 28)
- DELE1 (DAP3 binding cell death enhancer 1)
- RIN1 (Ras and Rab interactor 1)
- OR2AG1 (olfactory receptor family 2 subfamily AG member 1)
- KLF12 (KLF transcription factor 12)
- SYT11 (synaptotagmin 11)
- PKHD1 (PKHD1 ciliary IPT domain containing fibrocystin/polyductin)
- C1orf159 (chromosome 1 open reading frame 159)
- TMEM45A (transmembrane protein 45A)
- FGFBP1 (fibroblast growth factor binding protein 1)
- METTL4 (methyltransferase 4, N6-adenosine)
- GNAZ (G protein subunit alpha z)
- ZNF569 (zinc finger protein 569)

Gene set: 19192944-table2
Study: PMID:19192944
Link: http://genesigdb.org/genesigdb/signaturedetail.jsp?signatureId=19192944-table2
